313 min post first-cleavage Ce
Caenorhabditis elegans, WormBase development annotations

The time period encompassing the 313rd minute post first cleavage at 20 Centigrade with respect to Sulston's lineage tree.

Identifier: WBls:0000424
Parent terms: is a occurrent; is a C. elegans life stage occurring during enclosing embryo; part of enclosing embryo Ce

Genes expressed at this stage: WBPaper00040986 (71):
- ges-1 (Gut esterase 1)
- B0310.2 (C2H2-type domain-containing protein;Putative zinc finger protein B0310.2)
- nfyb-1 (Nuclear transcription factor Y subunit nfyb-1)
- zip-8 (bZIP transcription factor 8)
- rad-54.L2 (Helicase ARIP4;Helicase ATP-binding domain-containing protein)
- ama-1 (DNA-directed RNA polymerase II subunit RPB1)
- cdc-5L (Cell division cycle 5-like protein)
- moe-3 (CCCH-type zinc finger protein moe-3)
- lin-39 (Homeobox protein lin-39)
- sup-37 (C2H2-type domain-containing protein)
- nhr-23 (Nuclear hormone receptor family member nhr-23)
- F21D5.9 (C2H2-type domain-containing protein)
- F16B12.6 (DUF7747 domain-containing protein)
- tbx-9 (T-box transcription factor tbx-9)
- ceh-43 (Homeobox domain-containing protein;Homeobox protein ceh-43)
- elt-1 (GATA-type domain-containing protein;Transcription factor elt-1)
- dsl-1 (Delta-like protein dsl-1)
- rbm-26 (C3H1-type domain-containing protein;RRM domain-containing protein)
- nhr-49 (NR LBD domain-containing protein;Nuclear hormone receptor family member nhr-49)
- lin-32 (Protein lin-32)
- elt-6 (Transcription factor elt-6)
- unc-130 (Forkhead box protein unc-130)
- tlp-1 (Zinc finger protein tlp-1)
- attf-4 (AT hook-containing protein attf-4)
- eef-1A.1 (Elongation factor 1-alpha)
- nhr-171 (Nuclear receptor domain-containing protein)
- gadr-1 (pseudo)
- R144.3 (C2H2-type domain-containing protein)
- vab-7 (Homeobox protein vab-7)
- lin-11 (Protein lin-11)
- pgp-3 (Multidrug resistance protein pgp-3)
- eor-1 (C2H2-type domain-containing protein;Zinc finger protein)
- C25D7.10 (TPT domain-containing protein)
- die-1 (C2H2-type domain-containing protein)
- ttx-3 (LIM/homeobox protein ttx-3)
- sdz-28 (BTB domain-containing protein)
- nhr-68 (NR LBD domain-containing protein;Nuclear hormone receptor family member nhr-68)
- ceh-6 (Homeobox protein ceh-6)
- cep-1 (Transcription factor cep-1)
- swsn-7 (ARID domain-containing protein;SWI/SNF chromatin remodeling complex subunit swsn-7)
- nhr-25 (Nuclear hormone receptor family member nhr-25)
- tbx-11 (Putative T-box protein 11)
- ceh-32 (Homeobox protein ceh-32)
- pal-1 (Homeobox protein pal-1)
- saeg-2 (Suppressor of activated egl-4 protein 2)
- lsy-27 (Zinc finger protein lsy-27)
- nhr-69 (Nuclear hormone receptor family member nhr-69)
- T22C8.3 (C2H2-type domain-containing protein)
- ceh-16 (Homeobox protein engrailed-like ceh-16)
- fkh-4 (Forkhead box protein fkh-4)
- ceh-41 (Homeobox domain-containing protein)
- egl-27 (Egg-laying defective protein 27;GATA-type domain-containing protein)
- egl-5 (Homeobox protein egl-5)
- mnm-2 (Zinc finger protein mnm-2)
- mab-5 (Homeobox protein mab-5)
- tps-2 (Alpha,alpha-trehalose-phosphate synthase;Trehalose-6-phosphate phosphatase C-terminal domain-containing protein)
- sma-9 (Transcription factor sma-9)
- myrf-2 (Myelin regulatory factor homolog 2, N-terminal)
- glp-1 (glp-1/Notch intracellular domain)
- C50F7.5 (Basic proline-rich protein)
- tbx-8 (T-box transcription factor tbx-8)
- lin-26 (Transcription factor lin-26)
- dpy-31 (Zinc metalloproteinase dpy-31)
- pha-4 (Defective pharyngeal development protein 4)
- pbrm-1 (Bromo domain-containing protein;HMG box domain-containing protein)
- ceh-21 (Homeobox protein ceh-21)
- alr-1 (Homeobox ARX homolog alr-1)
- mir-57 (ncRNA)
- madf-10 (MADF domain-containing protein)
- dhhc-10 (Palmitoyltransferase)
- cnd-1 (Neurogenic differentiation factor 1)
